protein kinase activity
Candida tropicalis MYA-3404, Gene Ontology annotations

Catalysis of the phosphorylation of an amino acid residue in a protein, usually according to the reaction: a protein + ATP = a phosphoprotein + ADP.

Identifier: GO:0004672
Parent terms: is a kinase activity; is a phosphotransferase activity, alcohol group as acceptor; is a catalytic activity, acting on a protein
Child terms with annotated genes: protein histidine kinase activity (3); protein serine/threonine kinase activity (95); protein serine/threonine/tyrosine kinase activity (2); protein tyrosine kinase activity (1); cyclin-dependent protein kinase activity (2); protein serine kinase activity (1)
Aspect: molecular function
Evidence codes: IEA electronic annotation

Genes annotated directly: enables, IEA (109):
CDC6, VPS15, RIM11, AKL1, PRR2, KNS1, CCN1, PTK2, CKA1, STE11, CTRG_00022, CTRG_03316, NPR1, CDC7, RIM15, CTRG_01702, YAK1, CDC15, PKH3, CEK2, CEK1, CTRG_00651, MOB2, GIN4, KIN2,
PBS2, CTRG_04272, CKA2, CBK1, CTRG_05553, CTRG_04213, CRK1, CTRG_04174, CTRG_03439, GCN2, CTRG_04564, SHA3, DBF4, HRK1, KSP1, CMK2, CTRG_05504, CTRG_01908, CTRG_05043, MKK2, DBF2, SWE1, CTRG_01834, PAN3, CTRG_02649,
TPK1, TPK2, CMK1, IPL1, SSN3, CTRG_01703, CTRG_01283, HRR25, CTRG_03523, CTRG_04262, CLA4, PKC1, CTRG_04253, SNF1, CST20, HSL1, VPS34, ATG1, KIN3, DUN1, CDC28, CHK1, CAK1, HGC1, BUB1,
KIC1, CLN3, MKC1, CTRG_03949, CTRG_01819, CTRG_03167, CTRG_01589, CDC5, YCK2, CTRG_06062, CTRG_01951, CTRG_02355, RAD53, BCK1, FUN31, CTRG_02916, PRK1, HOG1, HST7, SCH9, RCK2, IME2, IRE1, PHO85, CTRG_04016,
CTRG_04481, MPS1, CTRG_00903, CTRG_04535, CSK1, CLG1, CTRG_02913, SSK2, CTRG_02406

Further genes annotated to more specific terms (8):
CTRG_02790, CTRG_02793, CTRG_04080, MEC1, NIK1, RIO2, SLN1, TEL1
